Organism: Mus musculus
Source: Enrichr library Allen Brain Atlas
Set type: genes expressed above or below the brain average in a brain structure
Resource: http://www.brain-map.org/

Up-regulated or higher (301):
Grp, A1bg, Abat, Dcc, Acmsd, Adgrv1, Adh4, Agmo, Ahctf1, Aida, Ak8, Akr1b1, Aldh1a1, Amigo3, Angptl3, Ankrd24, Ankrd34b, Ankrd6, Ap2m1, Ap3b1, Ap3s2, Apba1, Apoc2, Arhgdig, Arid1b,
Arl10, Art5, Ascl1, Atg9b, Atp6v1g1, Bard1, Bbs4, Becn1, Bend3, Bloc1s3, C14ORF93, C15ORF48, C17ORF98, C19ORF24, C3ORF67, Cacng4, Cacybp, Cadps2, Capsl, Carmil3, Casr, Cast, Cbln4, Cd69, Cd70,
Cdc6, Cdhr2, Cds2, Cep70, Cfb, Cfd, Chrdl1, Chrm5, Chrna1, Chrna2, Chrna5, Chrnb3, Cish, Cldn5, Clnk, Cmklr1, Cnr2, Cntln, Col11a1, Colgalt1, Coq7, Crb1, Creb1, Crebzf, Crisp1,
Cryba2, Csf1, CSHL1, Ctnna1, Cubn, Cygb, Daam2, Dbx1, Dctn4, Ddc, Cr2, Dennd2c, Dennd3, Dhtkd1, Dlk1, Dnai4, Dner, Dnlz, Dph2, Dpyd, Dram1, Dram2, Drd2, Dusp22, Ebi3,
Ebpl, Egflam, Egfr, Elf2, En1, En2, Erp44, Etnk2, Exosc10, F2r, Fah, Fam163a, Fam169a, Fam184a, Fgf3, Fign, Fkbp10, Flrt3, Foxa1, Foxa2, Frmd4a, Fzd2, Gabrp, Gch1, Get1,
Gfap, Ghr, Ghsr, Glra2, Glra3, Gls, Glyctk, Gmps, Grip2, Grtp1, Gsc2, Gucy2c, Hlx, Hspa13, Htr1a, Idh1, Ifit1, Il13ra1, Il17f, Inpp5f, Ints8, Iqcj, Iqub, Irx2, Irx3,
Itpk1, Izumo1, Kank4, Kbtbd2, Kcnd3, KIAA1024L, Klf11, Klhl1, Krt84, Lclat1, Lctl, Lpar1, Lpcat3, Lpl, Lrrc3b, Lrrc55, Ltbp1, Mab21l1, Mapk1ip1l, Mc3r, Mcm3, Mgam, MMP23B, Ms4a13, Mtx2,
Myl9, NAT6, Ndufa3, Nenf, Nhlh1, Nhlh2, Nmral1, Nol7, Notch4, Noto, Nsun3, Nsun4, Ntf3, Ntn1, Ntrk1, Ntsr1, Nup210, Opn4, Oprm1, Or4d5, Or52h1, Osbpl1a, Otp, P2ry13, Palb2,
Parm1, Patz1, Pax3, Pax7, Pbx3, Pcdhb3, Pcdhga2, Pde3a, Pdilt, Pfas, Plb1, Plpp5, Pnoc, Ppp1r3d, Prmt2, Prr18, Prr5l, Ptchd3, Ptger4, Ptpn11, Ptpru, Qprt, Rab9, Rad51c, Reg3a,
Ret, Rfx7, Rgn, Rimklb, Rit2, Rln1, Rnmt, Ropn1l, Scg2, Scrn1, Sdc2, Serpina11, Serpini2, Sgcd, Sgcz, Sh2d7, Shisa6, Sirt4, Slc10a4, Slc16a3, Slc16a5, Slc17a8, Slc18a2, Slc25a13, Slc25a43,
Slc39a4, Slc46a2, Slc6a1, Slc6a3, Slc6a4, Smad9, Smoc1, Smtnl2, Snrpd2, Snx33, Spa17, Srfbp1, Sst, Syce3, Syt17, Tacr3, TAS2R7, Tbc1d4, Tbc1d8b, Tcp11l1, Teddm1a, Tfpi, Tgfbr1, Thoc5, Timcc,
Tm4sf20, Tmc1, Tnip3, Tnn, Tph2, Trappc5, Trdn, Tspan6, Tuba1a, Twist2, Ubr4, Ugt1a1, Unc45b, Use1, Usp42, Vapb, Vash2, Wdr6, Xbp1, Xrcc3, Ywhaq, Zan, Zcchc17, Zdhhc11, Zfp57,
ZNF804B

Down-regulated or lower (300):
Ace2 Acp3 Adam21 Adamts13 Adgrd1 ADH1C Adora1 Ambp Ampd1 Angel1 Ankle1 Ankrd9 Ap4s1 Apba2 Apoa1 Arb2a Por Arid3a Arl14 Arl5b Asgr2 Atl2 Atp23 Atp4b Awat1
B3gnt5 B4galt2 Borcs8 C10ORF128 C11ORF49 C16ORF46 C17ORF104 C1ORF106 C1ORF111 C1ORF112 C1ORF123 C1ORF146 C1ORF210 C3ORF62 C4ORF17 C5ORF28 C8ORF74 C9ORF173 C9ORF50 Ca7 Carf Ccdc9 Cdc42se1 Cdhr5 Cenpe
Cenpk Cep295 Cep57l1 Clip1 Cln6 Cox18 Crls1 Crtc1 Crygc Ctsw Ctu1 Cwc27 Cyb5d2 Cyp2u1 Dchs1 Ddx28 Ddx46 Dmrtc2 Doc2a Drc5 Dscam Echdc2 Eef1akmt2 Eid2 Epc2
Erp27 Esrp1 Etv1 Fam162a Fbxl20 Fbxo5 Fbxo6 Fcrl5 Foxo1 Foxr2 Fxyd4 Gata6 Gbgt1 Gdnf Gemin7 Git1 Gk Glb1l2 Gng10 Gpr39 Gpr63 Gstcd Gstk1 Hacl1 Hars2
Hat1 Hoxb4 Htra4 Hycc1 Ifna4 Igfbp2 Igsf6 Il13 Il17b Il7 Inpp5d Iqcg Itgal Itgbl1 Itprip Izumo1r Jagn1 Jam2 Jpt2 Kcnmb2 Kcns2 Kcnv1 Kctd13 KIAA1324L Kif2b
Klf10 Klf8 Klhl31 Krt34 Krt4 Lactb Lbr Lcmt2 Lcn8 Lgr4 Limk1 Llph Lmnb1 LOC100505767 LOC646862 LOC728763 Lpp Lrrc1 Mak16 Manbal Mapk15 Megf10 Mfap3 Mier2 Mllt10
Mos Mrpl41 Ms4a2 Msc Mstn Mtmr3 Mtr Myo7a Mzf1 Naaa Nalcn Nasp Nat14 Nck1 Nek3 Nemp2 Neurod2 Nfkbiz Nhlrc3 Nkain3 Nmrk1 Noc4l Nt5c1b Nt5dc2 Nudt22
Oas3 Obscn Odad2 Ofd1 Ogg1 Ooep OR1I1 OR4C45 Or52b4 Or5ar1 Ormdl2 Otor Otos Oxr1 Pbx1 Pck2 Pdcd1lg2 Pdzd8 Pebp4 Pfkfb1 Pigk Pkp3 Pla2g4f Plcb2 Plch2
Plec Polr2g Pop7 Pramel13 Prkd2 Prkd3 Pudp Pus3 Qrfpr Qtrt2 Rab4b Rabgef1 Rad9b Raly Rasa3 Rasl11b Rccd1 Rgmb Rgr Rilp Rnf20 Robo3 Ror1 Rsf1 Rtn4rl2
Rybp Scamp2 Scmh1 Sdr9c7 Sec16b Sephs2 Sh3yl1 Sil1 Ska1 Slc10a3 Slc10a5 Slc12a9 Slc25a45 Slc41a1 Slc41a2 Slc66a1 Slc6a2 Smad2 Smyd4 Sntb2 Sost Spaca1 Spin4 Spock1 Spp2
Spz1 Svil Taf1c Tbc1d2 Tbc1d22b Tbccd1 Tbl3 Tbxa2r Tdo2 Tent5d Tfap4 Tgm4 Thbs2 Thoc2 Thrsp Tln2 Tmco6 Tmem107 Tmem17 Tmem215 Tnfaip8l2 Tnfsf8 Tomm34 Tomm40 TP63
Treh Trim42 Trim45 Trip13 Trip6 Trpm1 Tsga13 Txlna Txndc12 Uba1 Unc13d Vps45 Vwc2 Wfdc9 Xpo5 Zbtb25 Zdhhc18 Zdhhc24 Zfp106 Zfp638 Zfp711 Zfp775 Zgpat ZNF606 ZNF627

Gene set: isthmic portion of paranigral nucleus
